Disease: Combined immunodeficiency due to CD3gamma deficiency
Species: Homo sapiens
Database: Orphanet rare diseases and associated genes
Description: A rare autosomal recessive primary immunodeficiency characterized by partial T lymphopenia (in particular cytotoxic CD8+ cells) and decreased expression of the T cell receptor (TCR)/CD3 complex with impaired proliferative response to TCR-dependent stimuli, while the mature memory T cell pool is comparatively well preserved, and B cells, natural killer cells, and immunoglobulins are typically normal. The clinical phenotype is highly heterogeneous, ranging from asymptomatic to infancy-onset of severe recurrent infections, as well as occurrence of autoimmune disease or enteropathy.
Identifier: ORPHA:169082
Parent terms: is a Rare immune disease with inflammatory bowel disease; is a Combined immunodeficiency with normal B cells and normal immunoglubulins; is a Non-severe combined immunodeficiency

Associated genes (1):
- CD3G (CD3 gamma subunit of T-cell receptor complex): disease-causing germline mutation(s)
